microRNA set: PCDHB8
Species: Homo sapiens
Database: miEAA, miRTarBase mature

microRNAs (2):
hsa-miR-181a-5p, hsa-miR-26b-5p
